Chanarin-Dorfman syndrome
Rattus norvegicus, Alliance of Genome Resources disease annotations

A lipid storage disease that is characterized by accumulation of triglycerides in the cytoplasm of leukocytes, muscle, liver, fibroblasts, and other tissues.

Identifier: DOID:0050729
Synonyms: ABHD5-RELATED CONDITION; CDS; Chanarin-Dorfman disease; DCS; ichthyosiform erythroderma with leukocyte vacuolation; ichthyotic neutral lipid storage disease
Parent terms: is a autosomal recessive congenital ichthyosis; is a muscular disease; is a lipid storage disease
Evidence codes: IEA electronic annotation

Associated genes (6):
- Abhd4 (abhydrolase domain containing 4, N-acyl phospholipase B): implicated via orthology, IEA based on ICT1 (Sce), abhd-5.2 (Cel)
- Abhd5 (abhydrolase domain containing 5, lysophosphatidic acid acyltransferase): implicated via orthology, IEA based on ABHD5 (Hsa), Abhd5 (Mmu), ICT1 (Sce), lid-1 (Cel)
- Pnpla1 (patatin like domain 1, omega-hydroxyceramide transacylase): implicated via orthology, IEA based on atgl-1 (Cel)
- Pnpla2 (patatin like domain 2, triacylglycerol lipase): implicated via orthology, IEA based on atgl-1 (Cel)
- Pnpla3 (patatin like domain 3, 1-acylglycerol-3-phosphate O-acyltransferase): implicated via orthology, IEA based on atgl-1 (Cel)
- Pnpla5 (patatin like domain 5, triacylglycerol lipase): implicated via orthology, IEA based on atgl-1 (Cel)
